AMBP
Homo sapiens, miEAA, NPInter mature

microRNAs (21):
- hsa-miR-1909-3p
- hsa-miR-32-3p
- hsa-miR-521
- hsa-miR-1287-5p
- hsa-miR-509-3p
- hsa-miR-365a-3p
- hsa-miR-1207-3p
- hsa-miR-221-3p
- hsa-miR-509-3-5p
- hsa-miR-874-3p
- hsa-miR-600
- hsa-miR-483-3p
- hsa-miR-296-3p
- hsa-miR-4271
- hsa-miR-4328
- hsa-miR-127-3p
- hsa-miR-146a-3p
- hsa-miR-711
- hsa-miR-1976
- hsa-miR-942-5p
- hsa-miR-105-3p
